Organism: Mus musculus
Source: miEAA, GO Annotations indirect mature

microRNAs (117):
- mmu-miR-450b-3p
- mmu-miR-381-3p
- mmu-miR-669f-3p
- mmu-miR-532-3p
- mmu-miR-3105-3p
- mmu-miR-124-3p
- mmu-miR-5101
- mmu-miR-3106-5p
- mmu-miR-294-3p
- mmu-miR-362-3p
- mmu-miR-103-3p
- mmu-miR-3087-3p
- mmu-miR-297a-5p
- mmu-miR-136-5p
- mmu-miR-343
- mmu-miR-3470a
- mmu-miR-483-5p
- mmu-miR-878-5p
- mmu-miR-873a-5p
- mmu-miR-410-3p
- mmu-miR-5113
- mmu-miR-374b-5p
- mmu-miR-329-3p
- mmu-miR-297b-3p
- mmu-let-7b-5p
- mmu-miR-291a-3p
- mmu-miR-466c-3p
- mmu-miR-9-5p
- mmu-miR-758-3p
- mmu-miR-7b-5p
- mmu-miR-291a-5p
- mmu-miR-302b-3p
- mmu-miR-466n-3p
- mmu-miR-24-3p
- mmu-miR-425-5p
- mmu-miR-3064-5p
- mmu-miR-149-5p
- mmu-miR-302a-3p
- mmu-miR-155-5p
- mmu-miR-1941-3p
- mmu-miR-5125
- mmu-miR-143-3p
- mmu-miR-421-3p
- mmu-miR-3968
- mmu-miR-295-3p
- mmu-miR-26a-5p
- mmu-miR-301b-3p
- mmu-miR-150-5p
- mmu-miR-340-5p
- mmu-miR-539-3p
- mmu-miR-3971
- mmu-miR-5098
- mmu-miR-223-3p
- mmu-miR-344d-3p
- mmu-miR-384-3p
- mmu-miR-504-5p
- mmu-miR-19b-3p
- mmu-miR-3473c
- mmu-miR-466e-3p
- mmu-miR-17-5p
- mmu-miR-3090-3p
- mmu-miR-467f
- mmu-miR-466d-3p
- mmu-miR-291b-5p
- mmu-miR-466a-3p
- mmu-miR-1953
- mmu-miR-741-3p
- mmu-miR-3089-5p
- mmu-miR-105
- mmu-miR-466l-3p
- mmu-miR-185-5p
- mmu-miR-344f-3p
- mmu-miR-509-3p
- mmu-miR-3085-3p
- mmu-miR-344e-3p
- mmu-miR-467g
- mmu-miR-324-3p
- mmu-miR-126a-3p
- mmu-miR-541-5p
- mmu-miR-669b-5p
- mmu-miR-466m-3p
- mmu-miR-129-2-3p
- mmu-miR-10b-5p
- mmu-miR-3110-5p
- mmu-miR-181a-5p
- mmu-miR-3082-5p
- mmu-miR-3100-5p
- mmu-miR-129-1-3p
- mmu-miR-30e-5p
- mmu-miR-139-5p
- mmu-miR-466o-3p
- mmu-miR-3095-5p
- mmu-miR-369-3p
- mmu-miR-713
- mmu-miR-5127
- mmu-miR-1a-3p
- mmu-miR-378a-3p
- mmu-miR-1195
- mmu-miR-208a-5p
- mmu-miR-669m-3p
- mmu-miR-339-5p
- mmu-miR-3964
- mmu-miR-302d-3p
- mmu-miR-15a-5p
- mmu-miR-3473a
- mmu-miR-466f-3p
- mmu-miR-882
- mmu-miR-466p-3p
- mmu-miR-5100
- mmu-miR-466i-3p
- mmu-miR-342-3p
- mmu-miR-145a-5p
- mmu-miR-3057-3p
- mmu-miR-452-3p
- mmu-miR-10a-5p
- mmu-miR-298-5p
- mmu-miR-466b-3p

microRNA set: phosphotyrosine residue binding (GO:0001784)
